RAB3C (Homo sapiens): relations recorded in curated interaction databases

RAB3C interacts with APBB1 (IntAct) [PMID 24284412]; ARL5A (BioGRID) [PMID 35844135]; CALR (IntAct) [PMID 32814053]; CD177 (IntAct) [PMID 21193407]; CDK5R1 (IntAct) [PMID 32814053]; CRYAA (BioGRID) [PMID 24453475]; DLST (IntAct) [PMID 32814053]; FKBP2 (BioGRID) [PMID 22956769]; GPM6A (BioGRID) [PMID 33961781]; HEXIM1 (BioGRID) [PMID 29845934]; HNF4A (BIND) [PMID 14988562]; IQCB1 (IntAct/BioGRID) [PMID 21565611]; ITM2B (IntAct) [PMID 32814053]; LRRK2 (IntAct) [PMID 31046837]; MAPT (IntAct) [PMID 35063084]; NEK7 (IntAct) [PMID 32814053]; PRKN (BioGRID) [PMID 35256949]; RAB3A (BioGRID) [PMID 33961781]; RABIF (IntAct/BioGRID) [PMID 32296183]; RIMS2 (HPRD) [PMID 12578829]; RPH3AL (HPRD) [PMID 15159548]; SMARCC2 (IntAct/BioGRID) [PMID 30021884]; VRTN (IntAct/BioGRID) [PMID 32296183].